Organism: Mus musculus
Source: Alliance of Genome Resources disease annotations
Evidence codes: IEA electronic annotation

Associated genes (1):
- Mbtps2 (membrane-bound transcription factor peptidase, site 2): implicated via orthology, IEA based on MBTPS2 (Hsa)

Disease: osteogenesis imperfecta type 19
An osteogenesis imperfecta characterized by prenatal fractures and generalized osteopenia, with severe short stature in adulthood, variable scoliosis and pectal deformity, and marked anterior angulation of the tibia that has material basis in hemizygous mutation in MBTPS2 on chromosome Xp22.12.
Identifier: DOID:0111847
Synonyms: OI19; osteogenesis imperfecta type XIX
Parent terms: is a X-linked recessive disease; is a osteogenesis imperfecta
